# Cortical Actin Cytoskeleton Organization (GO:0030866)

Organism: Homo sapiens
Source: Enrichr library GO Biological Process 2026
Set type: genes annotated to a Gene Ontology biological process
Resource: http://www.geneontology.org/

Genes (20):
ARF6, ROCK2, LLGL2, FMNL2, KCNC3, LCP1, ARPC1B, RAB13, MISP, DLG1, FMNL1, ARPC1A, LLGL1, RHOQ, NCKAP1L, PLEK, FMNL3, ROCK1, NCKAP1, ARPC2
